Gene list: ZNF24
Species: Homo sapiens
Database: Harmonizome dataset JASPAR Predicted Human Transcription Factor Targets 2025
Description: zinc finger protein 24.  (NCBI Entrez Gene Database, 7572)
Link: https://ncbi.nlm.nih.gov/gene/7572
Set type: transcription factor
Association: target gene-transcription factor associations predicted using known transcription factor binding site motifs
Measurement: association by computational motif search

Genes (2499):
GYG2, TNFRSF8, TPRX1, CD28, KLRB1, ACKR3, CFAP46, AKR1B10, KLHL22, SLCO2A1, NFKBIE, CT45A1, OR7G3, AKAP17A, TNFSF12, RPL36, TNFSF12-TNFSF13, PNPLA1, DRD2, ENTHD1, TMEM201, LMNTD1, RTBDN, PLXNA4, TMPRSS4,
IYD, PPARGC1B, UNC45B, BPIFA3, CSF2RB, RHD, WWOX, ASB8, CHRM3, PRAMEF7, FAM9B, KRTAP10-12, UBE2QL1, CCL26, ZNF493, CCDC144A, HOOK3, GARIN2, CYTH4, BCL7A, LEO1, SHISAL1, DDX3Y, PTPRN2, SCRT1,
PATL2, B2M, NUF2, PER2, TSPAN13, EGR3, SLCO1B3, CD200R1L, ATP5MGL, OPN4, GNG8, H4C15, P2RY10, OR4F6, SMAP2, FAM47E-STBD1, VEPH1, OR6Y1, PNKD, ZNF275, PSG8, MYH10, KDM3A, IFNAR2-IL10RB, MUC5AC,
HEBP2, MTIF2, MUC4, CFAP20DC, UBE2N, PCDHGA2, DLG1, AIMP1, RPE65, EIF4EBP1, N4BP1, GUCA1ANB-GUCA1A, CHAF1A, EXOC6, FAM167B, FAM181A, SPNS1, CD300LD, LRRC4B, ANXA9, VTA1, TERF2, CHGA, TCAF1, SEC14L2,
MAP3K20, ATF7, KDSR-DT, DNAJC8, MRPL41, BCL2L1, CCDC152, ABCB4, FMNL2, CHURC1-FNTB, MC5R, NLRP5, AMN, S100A9, RPL35A, SLMAP, SMCO3, DLGAP3, WFDC10A, SIAE, MRPS34, SARS2, PP2D1, ATF7IP, EEF1AKMT2,
WDR11, STRADB, C8A, SYT16, FRMD7, ASAH2, POLR3B, PRR23D2, PFAS, BTBD3, CCDC54, TRPV6, MYOZ2, KCNG4, SPDEF, CD6, MRPS35, G6PC2, GDA, NOX4, S100G, CTAGE1, CXCL11, PRR7, LCMT1,
TINAG, TCN1, IGSF9, OR4K13, KRTAP12-3, SEC13, MAP4K5, RPS27A, CPT1A, CFAP45, INTS1, KRTAP10-7, TRIM72, ARPC5L, CDH19, GUCY2F, HTR2B, DCN, SP6, GYPE, GPN1, SSTR1, KCNU1, DHRS9, SLC39A12,
SNRPN, DBNL, SPATA16, DTHD1, HES6, MRPS27, SPATA31G1, RAN, INO80B, RRP15, CDC7, RNF7, PBX4, CPA4, BCHE, OR7A10, CPLX4, ACKR5, TNP2, CRLF2, FAM135A, SPMIP10, ANXA2, TREML4, RSPH4A,
UBA5, RHEBL1, RBM11, RAB37, ACER3, TBC1D21, SWSAP1, OR2K2, ROBO4, STX11, NAT8, SELENOP, DCT, EFCAB10, SAA4, ATG4C, TM4SF5, TNFSF18, CARD6, SPECC1, KRTAP6-3, DNAI2, HTATSF1, ZSWIM2, GOLGA8H,
PDK4, FBXO9, MMAA, CCL7, EME1, PPP2R1A, PLA2G2A, OR5AL1, NT5C1B-RDH14, NAA20, PCDHB11, PRPS1L1, PROC, SGK1, ADGRB1, ASB1, GGTLC3, OR2T5, OR10W1, RHOD, OR1K1, MTFP1, TBC1D3I, FNDC4, KCNK7,
MRGPRX4, HUS1, OR5M10, RIOK2, CAMLG, TEX13D, GREB1, SMU1, CBY3, CMKLR1, BHLHE41, IFI35, PCBP2, ARHGEF26, DNAJC5, MAGEH1, FBXL15, CNGA1, ALPK2, RAB3GAP2, TET1, FSD1L, PODN, TEX36, LIPJ,
STAB2, CYP2S1, CEP85, POC1B-GALNT4, NKAIN3, MRPL40, KIF18B, CCDC15, PPME1, PCDHGA7, KCTD11, LRRTM3, GEMIN2, REELD1, MARCHF9, PROZ, RIMBP2, GPR88, GPR85, TMEM86A, C1QTNF3, ARHGAP30, TMPRSS15, ESF1, GNL3,
SLC15A2, NME9, OR14C36, HPS6, SLC7A13, SSBP1, NDUFC2, LYPD1, RWDD2A, CLEC4M, SP8, DRP2, DDIAS, HBE1, OR51B5, HBG2, ZNF658, HSBP1, RBM6, SMYD1, ARPP21, STATH, TBC1D16, VWA3B, SCAND1,
ZNF843, IPO11, CTAGE8, RIT2, TBC1D31, ANGPTL5, WDR19, CSDE1, RMND1, NCF2, TRIB3, SHQ1, IDO2, GNAO1, RIMKLB, PGM5, OR4L1, H3-3A, FOXP3, OR8H1, FIBIN, OR4C13, LRRC69, FLG, WIPF2,
NEUROD2, ARMCX3, H2BC4, GOLGA8T, FBLL1, FAM3D, POU2F2, TBL3, C1QTNF7, PITRM1, FPGT-TNNI3K, DDX18, CDH12, LDHAL6B, DCAF8L1, ESD, DEFB132, OR10AG1, PCDHA8, DDC, ERCC8, RPS26, OR4C15, BCL11B, CXXC1,
SLC17A1, KRTAP9-3, UGT2B11, PMEL, DEFB114, CYB5R4, RASSF6, TAAR6, PRPF38B, LALBA, TFEC, TGFBR1, ZNF674, GALNTL6, OR4N2, ZNF211, HJV, IAPP, CHRNB3, ATAD3C, DDI2, TSTD1, SLC2A9, CCL28, MAGEC3,
ISY1-RAB43, DOHH, EIF6, THOC6, INPP5J, CD1E, ADGB, TAF1B, UQCC1, GPR52, ZNF22, GLCE, MMP8, SOX4, COPS5, OR10X1, NFYC, CREBL2, GPKOW, NFKBID, YAE1, ESR1, RGS9BP, HAL, P3H2,
TRIM50, FKBP6, TMEM254, DLAT, TRIM24, FBXL2, CYP3A5, COX6A1, EXOSC8, CHAMP1, SRFBP1, SPANXD, GPATCH2L, INO80C, UBE2K, C2CD3, GABRG1, PTPDC1, LPAR1, NLRP2B, PIAS2, UHRF2, IZUMO2, MXI1, SLC17A2,
WDR17, ABCA10, SPATA9, DMD, RBM46, IFI27, BUD13, FABP4, HID1, ADGRL2, KLHL11, PTPN13, IWS1, PLCD4, KYNU, SLCO1C1, PTRH2, SV2C, PSG2, IL21, FAH, RANBP3L, PALLD, GLYAT, PCDHB3,
OC90, LGI1, CD200R1, NEU3, AP1AR, NUMB, IL33, CNKSR2, GTF2IRD2B, SNX24, TMC3, RNASE7, PLB1, SKAP2, MRGPRX3, ZNF534, OR8U1, CLEC2A, OR1C1, ANKFN1, CUL4B, CCDC28A, KLHL15, LSM6, GPSM3,
TDP1, CLEC1B, SEC16A, HIPK3, AURKA, CSTF1, QRSL1, RTN4IP1, COQ10A, CLDN6, KRTAP9-4, PLAAT2, PPIP5K1, KRTAP13-3, PLEKHF2, MOGAT1, GLB1L3, TSC22D3, SELL, OR1L4, PGC, KLRF1, PSMA6, RINL, RAB41,
TTR, NR2F2, ROBO1, PORCN, PHF6, RPL4, KRTAP10-10, RAP1A, IMPG1, LRRK2, GALNT18, NGDN, IFI44L, ALG9, OR8I2, PRKG2, ZNF593, LRP12, FER1L6, LARP7, RARB, HMGB3, CASP8, ATP13A2, AGTR1,
IFI44, PGAP1, SLC9A4, AKAP12, CPHXL2, PHYH, CLEC4E, SNTN, TMEM67, SFT2D2, KCNAB1, PLOD2, DPP10, RPS6KA1, STPG1, CHRM5, POU2AF2, FBXO28, KCNS1, PLN, RASGRP3, MSR1, CCL22, ZMPSTE24, TSKS,
CLEC17A, HLA-B, AWAT1, MUC7, CYP3A7-CYP3A51P, OR4F15, DLC1, AKR1C8, MYCN, OR5AC2, SMCP, UGT2B10, ZSCAN23, DYNC2LI1, ZBTB16, SERPINA9, EIF3I, CCL20, CSRP1, TMEM151A, SPX, OR10D3, FPR2, NHLH2, GPR45,
FPR3, WRNIP1, ASDURF, C1D, TAFA4, KCNMB3, POU2AF3, OR56B4, DEFB126, ZNHIT6, KICS2, MCM7, OR51F2, CNTN6, VAMP7, SOSTDC1, TOMM5, MECOM, WDTC1, DEFB105B, RAP1B, CFHR4, PPP4R3B, DNASE1L3, ZNF836,
MPC1L, LINC02268, RBPJ, CP, FPR1, MARVELD2, LGALSL, TRAFD1, ZNF708, MDFIC2, OR2T1, CTTNBP2NL, NUTM2G, NDUFS4, SCN10A, FAM236B, DIS3L2, MGP, MAP1LC3B2, CCDC172, ACSM2B, HLA-DRA, CEP44, TRIM51G, KLRC4-KLRK1,
GTF2H1, HPS5, M1AP, ZNF71, ABCA13, COL19A1, CR1, H2AC11, LNC-LBCS, MON1B, MSS51, INPP5F, MUCL1, GGA2, NSFL1C, FCRL3, EVI5L, PABPC5, IQCF1, KLHL41, ST8SIA4, OR6F1, TMEM272, TNIP3, SEPHS2,
CFAP97D2, NME2, HNRNPCL4, ICOS, BSPH1, CDK8, PPA2, LSM10, DTX1, ZCCHC17, SNRNP40, RUNX1, RPL19, XIRP2, SERPINH1, GDF5, ANAPC15, CISD1, COPS6, DCLK2, SAXO1, RRAGA, PARP8, SUGP2, NRAS,
VPS45, ZNF570, DNTTIP2, DYTN, NLGN4Y, ZNF852, IL18RAP, NAP1L2, ZC2HC1B, CLEC4G, SERHL2, LYG2, ZNF648, PIP5K1A, SH3BGRL, HMGN5, RANGRF, ACTR3B, KRTAP6-2, TCF7L2, ACY1, ABHD14B, NHSL2, ACVRL1, SHISA9,
COG3, UBA6, CXCL12, ZFP37, MAX, DEFB106B, UQCC6, TMEM39B, SLC25A28, IMPA1, OPALIN, CLEC5A, VPS4A, RPL26L1, LAMA4, PRR5L, EGFL6, HEPHL1, DRD3, SAXO2, EFL1, ZNF793, STRIP1, LDLRAD2, NPVF,
UCHL1, LIFR, NTS, IL18, SLC10A2, ZDHHC2, PFKM, NBPF19, TXLNB, CCL25, MROH5, OR52N2, RXRG, NPIPB9, DNASE2B, OR4C6, RNASE3, CCDC196, API5, RUNX2, GAD1, SLU7, GPR15, DCDC2, ZNF639,
SEZ6L2, MC3R, BEST1, TAGLN, MSANTD3, MMP25, OR11H6, MAL2, HBS1L, SULF1, UCK2, FKBP15, SLC31A1, IL1A, OR2T2, DMAC1, TLR8, CCL8, ZIM3, MSL3B, EIF2D, AADACL3, OGN, POLR3E, NIPAL4,
WNT16, POMGNT1, ASB12, NDC1, ZC3H14, RAD54L2, DEFB127, PLEKHA4, GBP2, TINAGL1, TRIM74, BRI3BP, SCYGR7, LYPD6, RNF128, IL20RB, LY6G6F, KRTAP9-8, PRSS51, LYN, MRPL37, ABRAXAS1, MYL2, OR10J4, NUDT12,
HSPBAP1, GTPBP8, PYROXD1, SNX10, MS4A6A, TAS2R1, MOSPD1, HIC2, RNF220, NDEL1, CEP290, TMTC3, BATF, OOSP1, DAOA, CDK14, MGAM2, ARMH2, FAR1, ZNF583, CCDC180, IFT81, LRFN3, RAG2, TMPRSS11D,
PGAP4, ATP13A3, OR14K1, OR4Q3, RNF24, IL2, IQCF5, PKLR, HPS3, TIMM10B, ARFIP2, UTP14C, CPHXL, BTNL3, PCDHB2, B4GALT3, KIF3B, TULP2, RPL23A, RAB34, MISP3, NAALADL2, RBBP6, SHISA3, B3GALT2,
CNIH1, GFAP, ARID5B, ZNF879, TBX19, APOBEC3H, ZNF613, ZFC3H1, PBDC1, MYRIP, PTPRM, EXOC3L1, ASB18, TPH2, COQ7, EXTL1, FSHR, CLDN18, DNAJC7, ASAH2B, COLEC12, LHX8, NDST4, NMBR, MPP2,
KCNE2, ADGRL4, INSYN2B, OARD1, MRPS15, RIOK1, OR2T11, RGS4, LIMS3, JHY, SLC9A1, ANXA1, MFN1, BAG2, DNAJC17, ZFYVE19, CALHM6, YIPF3, CLEC7A, SLC25A36, C2CD4A, KIF5C, PRRC2C, ALG13, CCDC39,
TSHR, EXT2, RGS21, SPACA4, CAPN9, PRSS41, CCDC28B, OR14L1, TMEM178A, PPP1R1C, RABGAP1L, IGFL3, CLCF1, PNRC2, TBPL1, LRRC53, ADAM22, PSMB4, NT5E, SEC61A1, SVOP, SYTL5, GORASP2, PCDHB7, EXOC3,
AQP8, MYOCD, EPPIN, OR2M3, ZNF383, ZNF585B, POGLUT3, SYVN1, RNASE6, RORB, ZC3H11C, ROCK2, KANSL3, CAMK1G, FCRL4, OR52I1, TOX4, P2RY13, CRYGS, HTR3E, CD70, DNPEP, LPA, CACNG8, INAVA,
OR10V1, YLPM1, NAMPT, ZNF112, SLC13A2, DXO, RGL4, SNRNP70, OR2G6, GPRC5D, SCYL2, OR2G3, AGXT, CCDC74A, MAGOHB, USP17L1, POLR3F, CCDC157, CLDN7, IL22RA2, SYS1, AK4, CTSV, MARCHF7, GULP1,
JCHAIN, VKORC1, CRTAP, SEC24B, ZCCHC4, DGUOK, OR2V2, IFNA14, GMCL2, DNAI1, RNF180, TSLIG3B, CD86, SSU72L6, MRGPRX2, NELFCD, TRIM6-TRIM34, MIER3, NTRK2, SLC26A3, OR4D10, LRRC39, MEP1A, F11R, EEF1AKMT4-ECE2,
PTGS1, CABIN1, SMIM35, NXPE4, DERL1, PCDHB6, CLDN14, SULT2A1, GOLGA8J, OR5D18, PKHD1, KRTAP21-1, DSG1, TTPAL, TIMM23B, R3HDML, DEFB124, PCDHA7, MARK3, UBTFL1, FIGN, VAMP4, IL17F, VSIG2, TTC29,
MMP10, TIMM23, MCU, CRYGA, KDM4F, HEATR4, POLA2, NTNG2, OR5BS1, LSM11, OTOR, ANGPTL4, ADH1A, MLYCD, PECR, AMPD1, UBASH3B, OR52I2, TEX53, ZNF735, HSFY1, MPV17L, SFTPA2, GPR35, RRAD,
FAM236C, DEFB119, GPR82, CHAF1B, UMPS, CHURC1, SLC35G2, DCAF10, HDAC2, PCDHB16, NR3C1, SLTM, DSG3, LIX1, OR5AR1, FOSB, PPP1R14D, MEI1, TRIM43, TMC5, GHR, PLEKHB1, DMRTB1, CSRNP2, GTF2A2,
FFAR1, SLC7A8, FOXF2, KIR2DL4, ZNF365, MPZ, CYP4B1, COL8A1, TLCD1, PNLIP, BTBD8, PNLIPRP3, PLAC1, CDKN2B, MYPN, MYC, OR5K4, CTIF, PEX19, METTL6, DDHD2, RPL36A-HNRNPH2, RPL36A, MAP3K13, PRPF38A,
KCNJ1, ICE1, UBE2E3, MDGA2, CD84, PPT1, ZNF483, VPS11, CER1, CDC14A, RNPC3, CES3, ARMC2, LCN1, SLC48A1, TXNDC9, ALKBH8, SRPX2, OR5A1, TRIM51, VCX2, VCX3A, ASIC4, NEXN, ZNF723,
MKRN2OS, MTMR1, STAP1, ZNF215, HNRNPCL1, HINT1, TAL2, CYP2B6, OR2G2, COL28A1, FREM1, FCER1A, EVX2, PLPPR2, STYK1, ZNF616, DYNLRB1, OR5T2, PRSS58, WDR13, SH3D19, PSMA3, COL10A1, CRLS1, GPR141,
ZNF146, PRRG4, PMP2, STAC3, RPF2, OR2J1, MYH4, EEF1AKMT1, IFNA4, MOCOS, ZFHX4, RAB40AL, CRH, GATA1, SV2A, ILDR2, MAEL, OR6C75, SART3, OR5P3, ATG10, SSC4D, RPS3, IL38, BPNT1,
MSANTD3-TMEFF1, RBM33-DT, TMEM212, PTPRE, CCNB2, KLF9, SULT1B1, KLHL28, FDXR, EEF1B2, NDUFS1, LEUTX, CDH11, ESM1, DYNC1H1, STK35, OR5D16, GOLGA8B, GIMD1, SERF1A, SERF1B, PPIAL4E, DSG4, RFC5, SYT4,
OSTC, NPIPB6, MEGF9, DNMT3B, FKBP1B, WDCP, NCLN, POLI, CLDN16, EIF2AK2, FUT4, PIWIL4, ZNF662, LRATD1, EIF3E, EPX, CXCR4, NUAK2, TAS2R50, PLPPR3, EXOC6B, ADAP1, RPRD1A, CDR2L, C8B,
MED6, NAGA, CCT3, OR2AK2, TRMT10A, MTTP, NCF4, SYCP1, CENPS-CORT, THUMPD1, VSX2, PDS5B, TIMP1, OR1A1, CYP2R1, NPFF, GALNT14, FTO, SYK, CMTM6, CPE, WNT5B, PPIAP39, ANTXR2, RCC1,
SRSF11, LRRC40, SPART, RTL1, KLRC1, AQP2, TCHHL1, SHROOM4, MS4A8, CRKL, ECHDC2, SYCP2, KRTAP6-1, MFSD1, SYNGR1, EVA1C, DTD1, HARS1, LRRCC1, SH2B2, OR4F3, OR14J1, FBXW8, KDM4A, CBLIF,
CRYGC, ARSG, FAM184A, RRP7A, FOXG1, ENAM, FASN, EXOC4, OR2L2, CD163L1, PRR13, NT5DC4, OR2AJ1, SANBR, DEUP1, PABPC3, CIB4, EPSTI1, MACIR, RGS1, KLHL9, OR1S1, GYPB, LSG1, ATP1B3,
COMMD10, NEU2, PELP1, TRIM39-RPP21, ANTXRL, CDC20, GSTM3, PANK2, SLC11A1, DKK4, CD300E, CMC4, PHF14, OR4C16, CSMD3, FLVCR2, FAM133B, CCNYL1B, IL36R, CDH10, GLYATL1B, RNGTT, NOTCH2NLC, XAF1, SPPL2B,
LSM7, OR2T33, KLK15, LCN15, BANK1, FOCAD, GNGT1, MS4A4A, MAGED1, CD160, PTX3, OTULIN-DT, ZFAND2B, EMC1, VPREB1, IFNA6, GTF2E2, NUP62CL, EFCAB8, STYXL2, DOCK6, LZTFL1, FOXJ3, BMP10, EAF1,
CLRN3, PRSS48, RABGEF1, UBE4B, YJU2, LRRD1, TMCO6, MOCS2, SPADH, ITIH6, ITIH2, UEVLD, MISFA, USP44, ABHD5, PIK3C3, TACC2, ADAM18, ANKRD33, TRAF3IP3, MAGT1, MAP3K14, CC2D2A, MYL1, PLIN4,
MAFF, NELL2, UBR3, TLX1, MERTK, LATS1, ANGPTL3, CLEC3A, AMPD3, OR6P1, OCM, PRND, SMCO1, POU1F1, DCPH1, NKAPD1, CLEC2D, DUSP22, PCDHGB7, APOL4, WDR64, GTF2F1, EREG, TMEM255B, TGFBR2,
ZXDB, GPX2, ZNF257, PSG7, PSG11, YTHDF3, TRIM13, TMEM125, ATP1A4, GSG1, FBLIM1, UBE2Q2, MPPED2, OR8B12, KLHL8, ATP12A, TRIO, EPS8, SPIN4, BTN3A1, USP34, C1QTNF9, ATP8B2, ACTL8, CCDC121,
AADACL2, OR6C6, SPATA19, ZDBF2, KCNA10, GPATCH4, YEATS4, CD5L, GSDMC, SATL1, ZNF711, ADAM7, CKMT1A, CKMT1B, TAC4, FNDC9, GNG5, ECD, TRAF3IP2, GDNF, SEMG1, TRRAP, RPUSD2, ANKRD34C, IL1RAPL1,
BLOC1S2, GP5, TM9SF4, ENDOV, MBD1, PSG3, CCL24, POLR2G, CYP7A1, PNPLA6, GRAMD1C, OR11G2, UPP1, RHOBTB3, GFRAL, B3GNT3, LPP, GNB4, FANCD2OS, TMEM176A, H2BC9, OR5L1, C1QBP, AGL, ESRP1,
SLC25A46, HNRNPA1, CBX5, HMGN1, BPI, UFL1, KRTAP10-11, SRRM1, GOLGA8S, GOLGA8F, FAM151B, GOLGA7B, MAP3K7CL, TRMU, ZBTB42, TAS2R13, CAGE1, NSUN6, PRSS27, IZUMO3, INTS9, NXNL2, NRSN1, TEX101, UTP14A,
HOXD11, KIF5A, TRIQK, CREB3L4, TBL1XR1, RAB11A, CLDN12, PAGE2, MACROD2, MSH6, ANXA10, CRCT1, SEPTIN7, NABP1, ANKRD66, DLEC1, SH2D4A, AHNAK, SUN5, KISS1, RIC3, PLOD1, KRTAP19-1, ALDH1B1, MGLL,
ZSWIM5, ZNF730, MAPK6, CFAP77, EPB41L4A, DPF2, ZDHHC13, ZNF276, RBAK-RBAKDN, G2E3, SRARP, ZSCAN5C, FER1L5, CMTM8, TMEM219, B3GALT5, CBLN2, GXYLT2, IL6R, PSMD3, RNF17, AFF3, TDRD15, SLC26A4, NAIF1,
SLC25A25, NRDC, MIURF, TARP, CDH17, CCDC80, OR2L13, SLC28A2, CLDN25, NDUFC1, CPAMD8, CRISP3, EQTN, ITPRID2, NANS, NRBP1, NKPD1, LECT2, ZMYM4, NGLY1, CXCR2, KYAT1, SPDYA, TIMM8A, GNAI1,
SMYD4, CD36, CDH6, MTCL3, NPIPB11, PYROXD2, SLC14A2, ALG3, EEF1AKMT4, GPHRA, ADAM28, OR52A1, OR2T4, OR2A7, PIGT, NPY5R, CPA5, NFKBIL1, SLC39A2, USP17L4, CMPK1, KDM2B, SLC35G1, RAB3C, DVL3,
POLR1B, DOT1L, IMPG2, ZFP42, PRAMEF12, ZDHHC1, PSMD11, SPRY2, VLDLR, MS4A18, SYAP1, GJA8, JAG1, IL1RAP, KRT39, TANK, SOAT2, PYDC5, ACCSL, MOB2, ZFYVE9, OIT3, H2AZ2, CRIM1, MOV10,
RRN3, MEI4, FUT8, NSD2, PALM, MIDEAS, ZFP30, SIGLECL1, KLK9, IHO1, IPO7, SLCO1B1, CCNDBP1, RD3L, FNDC7, OR10G8, TTC27, TRIM49B, TRIM49C, ZNF223, ERC2, OMD, FAM241B, ERCC6L2, SPAG1,
AEN, TRIM55, OR1D5, SEC11C, ZNF519, IFNA16, LCE6A, PGRMC2, SCYL1, ZBTB40, LRRFIP2, NDUFA2, PDE6C, APEX2, GYS2, OR1I1, RBM25, RBKS, MROH9, DRD5, SMOC1, CLIC5, TRIM56, KRTAP21-3, TMPRSS5,
OR2AP1, LGSN, SMIM12, OR7E24, GSTT2, SLC44A5, AGAP4, AGER, HNRNPK, OR52N4, SYT17, BLOC1S3, CRIPTO3, PDE6G, PRRT4, TMEM33, VCX3B, RAB7B, RASSF7, LMNTD2, LSM8, ZNF738, PPFIBP1, CR1L, IL6,
OR5B12, MARCKS, MAPKAPK5, CASR, CCDC182, NKTR, C1QA, GNAT3, METTL25, SLC39A13, SLC8A1, LPAR4, GNG11, BLTP1, GLCCI1, ATP1A2, RPL21, RBM48, PCDHGA11, NOC3L, NUP93, ZFYVE16, OR2T6, MSL1, CDYL,
CSDC2, PSMD6, CASP12, PARS2, NR1H3, FUBP3, RBP4, ARHGAP25, CLCA4, KLRC2, PRAMEF1, GPR17, SRP9, CRADD, SMARCB1, PAGE5, CALHM5, ATAD1, UGT2B28, OR6C65, OR5B17, KRT31, ANGPT4, TFE3, CAV2,
SNRPB, RRBP1, NOL11, LMOD3, PLCH2, EHHADH, TLL1, EPCIP, TM4SF1, AFM, ZNF440, DEFB134, CD101, CTBS, ZNF506, TMEM106B, SLC1A3, INTS7, DTL, RCBTB2, GMNN, STXBP5L, DEFB103B, SMPD2, PLP2,
PLAC8L1, SYT9, ALG10B, ZNF681, PRAMEF2, HSD17B2, ZNF804A, SH3GLB1, KRTAP19-7, CD163, DOK4, ENTPD7, CAPN3, DNAAF19, CYB5R5, ZNF623, DENR, FSBP, MAP4K2, KLK6, CDKN1B, GIMAP6, OR51D1, ABHD10, KIF4B,
GSTA4, CFAP73, NIPSNAP3A, SEL1L2, PLCB1, DBN1, TAB2, SORL1, GNAT2, PDHX, STON1-GTF2A1L, SLPI, ASGR1, SLC10A5, CLK4, FKBP8, GOLGA8N, ACSBG1, TRIM42, ALG8, ZNF705B, SLC9B2, PCDHA10, MMP27, HECA,
RBBP5, GANC, SH2B3, TIMELESS, KLB, OR5H14, ELSPBP1, FKBP1C, FAM241A, CRISP2, PM20D1, PSMC6, DIDO1, CTAGE9, CTAGE6, ACE2, ANGPT2, SHOC2, PEDS1, CCRL2, NUB1, LRRC9, MELK, XPOT, PECAM1,
ALMS1, IDO1, MAGED4, CCKAR, UBAP1L, EFCAB3, PMPCB, GPR84, PF4V1, CNOT3, ZNF84, FGF1, PDXDC1, RGS17, MECR, ATL1, ZPBP2, OR10G4, LCE2A, HTR1A, TECTA, KRTAP1-4, CDCA7, TRIM77, DPEP1,
NPR2, NUBPL, GPM6A, FAM90A15, FAM90A14, HAPSTR1, ZNF841, ZNF432, OR4N5, ACOT6, VSIG4, PCNX2, COL11A1, EPYC, COL6A5, RNF144A, ABLIM3, ALLC, OR8B8, AMTN, TAS2R30, LYRM9, PCP4L1, TNXB, ARHGAP5,
ZNF671, TCL1A, RRAS2, BCO1, ZNF460, DTX4, IL5, PATE1, OR4A15, CYP4F12, SLITRK6, SLC14A1, ZBTB47, HECTD2, SERPINI1, PDCD10, OR5H15, PNRC1, KRT77, EIF3C, OR5D13, IL10, MFAP2, CTCF, BTK,
DDX10, TMEM204, TMEM123, IFNA17, COL5A3, SLC67A1, DEFB107B, SOCS4, HTR5A, SNU13, SLC35A5, CEACAM16, SEMA3D, XRCC6, DRAXIN, USP50, RGS18, FIZ1, MT1HL1, ZNF260, OR8A1, TBC1D22B, CRIPT, THAP11, CRX,
CAV1, NDP, CD40LG, CSPG5, LYRM7, AGTR2, PSMG4, TUBB2B, GC, ST18, FAM234B, CXCR6, PAPPA2, PRKCH, TIMP3, ZNF526, ZNF547, FAM133A, HNRNPCL3, SNORC, OR56A1, BAG6, RACK1, FMO1, NLRP7,
CHPT1, IFNA7, IFNA10, SH3TC2, MGST3, SMIM36, ARRDC3, GAN, SNX11, ZBTB26, CDCP2, CNGA3, CD3E, BLVRA, EYA4, LIMS1, AP1S3, HSFX4, DEFB110, ENTPD1, FANCL, OPRPN, XDH, RABEP2, ZBED1,
RFPL4AL1, RFPL4A, PFKFB2, HTR2A, ZNF800, ATP13A5, PJA1, ASB2, GLIPR1, OR1L6, IGSF1, OR8H2, DAPL1, OR4K2, RMDN2, H2BC15, PDZD2, PCED1B, CYRIB, RPS19BP1, MYZAP, STRA6, ASB4, LPCAT2, SPDYE8,
GPR21, KCNA5, KRT38, FFAR3, SCEL, SPANXA2, NMD3, NGEF, ZNF317, DCBLD1, CEP85L, ARL17B, SEPTIN9, PPIAL4D, PPIAL4G, PPIAL4H, SULT1A2, XCL2, GASK1A, NPEPL1, ARHGAP24, COX7B, BNIP3L, GABRA1, SLC25A3,
ADH7, MTNAP1, ANO5, PPP1R12B, CCDC62, TMEM184B, KRTAP19-5, SMIM23, DLL3, CD82, KRTAP19-8, SMR3A, MMP7, MGAM, NPRL2, CLVS1, ZNF780B, CD48, ASB14, ZNF136, LYVE1, IL27RA, KERA, USP17L10, ABAT,
TSPAN16, CENPM, SMIM45, STAB1, EMC2, HLA-G, OTUB2, UBR2, SULT1C4, DMAC2, PTPN1, LCN2, ELAVL1, RELB, SPAM1, SERGEF, SLC39A3, SAMD14, AADAT, RBCK1, TNS3, PAFAH1B3, DPF1, KLC1, MNAT1,
ALDH2, SREBF1, GCHFR, CEP152, ARK2N, P2RX5, CTSB, CAAP1, GJB5, NANOS2, LEMD3, LHX2, TTC39C, TPD52L1, STK32B, AP1M1, KLF7, HEXB, DHX16, SCCPDH, GPR4, FBXO21, ADCK5, PKN3, SLC25A48,
EFCAB9, ATP5MC1, KNOP1, RNASE2, ZNF41, KIF21A, OR1E2, TECTB, GABRB2, AGFG1, CORIN, THBS2, MDH1B, FASTKD2, OR4C5, SPATA20, VSX1, HPSE2, TDRD12, CORO7-PAM16, VWC2L, EIPR1, MS4A6E, TFF3, NPIPB8,
TYR, ARFGEF2, SERPINB5, TMEM156, GLYATL3, ARL2, NEUROG2, KLHL36, MNT, CPO, CDH26, UNC13B, HEMK2, RAB14, BCO2, PCDHB1, ASB7, F8A1, F8A2, ITGAV, POU2AF1, MYL7, CA13, SCNN1A, SIDT1,
HMHB1, OR4S2, TMEM132B, PCIF1, EEF1G, TBCA, LMO2, GSDME, CPLX2, MIOS, NBPF26, MAP3K4-AS1, BSX, ZNF559-ZNF177, FABP2, PLA2G2E, CALML6, FTMT, ELOA, GATAD2B, HOXA1, SULT1E1, IQCK, MAGEA2B, OR8G1,
SCGB1A1, GIMAP4, EDA, MYORG, HEY2, ATP6V1G3, ZNF878, IFNA5, ECRG4, MBL2, SLC13A1, FXN, PIGR, SLC13A5, MGARP, CRTC3, PINK1, GOLIM4, CCDC160, TAS2R5, TNRC18, SCHIP1, MNMIP1, UXT, PHACTR1,
MYH7B, LSM2, PATE3, KCNJ2, IFIT1, DGAT2L6, TGM1, TLE1, LRP10, TRPV5, CCDC184, ABHD14A, SETD6, CCR9, GPN2, MAPK14, LAYN, MYOC, RTP3, OR51A4, TBC1D4, HSPB1, GAPVD1, RALGPS1, LRTM3,
RFLNA, PSG9, LTF, AAMP, MMEL1, MAGEB6, CNBD1, H2AB1, H2AB2, SSUH2, RAD23B, NOTUM, SLC6A6, PIAS3, GTF3A, NCALD, S1PR1, WDR26, NME7, BLZF1, WDR35, AMY1B, PFN1, RCC2, DIMT1,
DDB1, CYLC2, SSPN, OSBPL1A, SEC24A, OR2A25, TGFB2, TRMO, EML1, CFI, GPRC5A, PDIA5, SLC34A2, UPF1, HIF1A, GRB14, CAPN7, EIF5AL1, SLC3A1, CA10, KPNB1, LHFPL2, MUC13, ITGA2, GNRH1,
IFNG, DMRTA1, FAM43A, BEST3, PLGLB2, ABCF1, TUT1, MCEE, AGR2, GML, ERLN, ZACN, GAD2, SLC20A1, PARVG, EPPIN-WFDC6, SLC25A52, TUSC3, IBSP, OR2B8, CIDEC, STARD13, KRT12, TBK1, IL2RB,
TLN1, RALGAPB, MANBAL, OLA1, GATA3, NEDD9, TCEAL1, MED30, CENPE, GALNT1, PTPN3, OR10H3, PLD2, ARHGAP11A, HBB, HERC6, PLEK, ZNF665, ANXA5, LCOR, MAGEA8, TUBB, MSH3, DHFR, ANKRD44,
LOC112694756, SIX1, IL36B, TXN2, SERPINA1, FABP7, AQP4, WDR46, REDIC1, GPC5, NCOA1, TMEM71, TMEM94, SLC1A1, HGD, CCR6, MRPL48, PLGLB1, AKR1C1, CFHR3, CCL18, CERKL, NEUROD1, PPP1R21, GPR12,
REG3A, KRTAP20-1, ARL14EP, SERPINB3, NUDT19, EIF3B, C1GALT1, NLRP1, CACNG1, AMY2A, SERTM2, WDFY4, NAXE, OR52M1, CDC73, CYBRD1, ARLN, PNMA8A, ZNF620, ZNF619, TSHB, BTN3A2, PICALM, WDFY2, TIPE1,
TTC24, INTU, FOXJ2, KRTAP9-7, WNT10B, TEK, SRSF12, LIPE, SULT1A4, SULT1A3, LRCH1, MAPK9, LAMB4, SNRNP200, OR6N1, TMPRSS11A, ANGEL2, FUT5, KEAP1, PILRB, CCDC188, SAMD1, BTG4, LOC102724023, F2RL1,
GPX5, DMAP1, KIRREL1, OSBPL7, MAK16, AIM2, OR5H1, SLC22A10, SEC23A, BPIFB2, PHOX2B, SLC25A15, SORD, OR4C46, KCNA4, PHEX, AGAP9, USP18, NATD1, OR1L1, FGFBP3, CFTR, TNFRSF10C, STK38L, GABPA,
HRH2, MROH6, RPL17-C18orf32, GALNT15, IGF1R, KIF1B, EPHA2, SCGB1D1, PHF12, SMIM13, PNPLA3, PODXL, LHFPL1, RBM4B, NEUROD6, ZNF17, GP2, ABCB11, ANGPTL1, IL31RA, IFNA2, DEDD, KRTAP3-3, GCLC
